GO term: autophagosome assembly
Species: Bos taurus
Database: Gene Ontology annotations
Description: The formation of a double membrane-bounded structure, the autophagosome, that occurs when a specialized membrane sac, called the isolation membrane, starts to enclose a portion of the cytoplasm.
Identifier: GO:0000045
Synonyms: autophagic vacuole assembly; autophagosome biosynthesis; autophagosome formation
Parent terms: is a organelle assembly; is a autophagosome organization
Child terms with annotated genes: protein localization to phagophore assembly site (7); substrate localization to autophagosome (5)
Aspect: biological process
Evidence codes: IBA biological aspect of ancestor; IEA electronic annotation; ISS sequence or structural similarity

Genes annotated directly (9):
- AP4M1 (adaptor related protein complex 4 subunit mu 1): involved in, ISS
- ATG13 (autophagy related 13): involved in, IEA; ISS
- ATG3 (autophagy related 3): involved in, ISS; IBA; IEA
- ATG9A (autophagy related 9A): involved in, IEA; ISS
- BECN1 (beclin 1): involved in, ISS; IBA
- MAP1LC3A (microtubule associated protein 1 light chain 3 alpha): involved in, ISS; IBA; IEA
- MAP1LC3B (microtubule associated protein 1 light chain 3 beta): involved in, ISS; IBA
- STING1 (stimulator of interferon response cGAMP interactor 1): involved in, IEA; ISS; IBA
- VMP1 (vacuole membrane protein 1): involved in, ISS; IBA; IEA

Genes annotated directly: involved in, IEA (12):
- RAB1A (RAB1A, member RAS oncogene family)
- WIPI2 (WD repeat domain, phosphoinositide interacting 2)
- ULK1 (unc-51 like autophagy activating kinase 1)
- ATG16L2 (autophagy related 16 like 2)
- A0AAA9SC54
- ELAPOR1 (endosome-lysosome associated apoptosis and autophagy regulator 1)
- TRIM32 (tripartite motif containing 32)
- TRAF6 (TNF receptor associated factor 6)
- WDR45 (WD repeat domain 45)
- WDR45B (WD repeat domain 45B)
- RAB23 (RAB23, member RAS oncogene family)
- AMBRA1 (autophagy and beclin 1 regulator 1)

Genes annotated directly: involved in, IEA; IBA (5):
- ATG12 (autophagy related 12)
- RB1CC1 (RB1 inducible coiled-coil 1)
- GABARAPL2 (GABA type A receptor associated protein like 2)
- ATG4B (autophagy related 4B cysteine peptidase)
- ATG16L1 (autophagy related 16 like 1)

Genes annotated directly: involved in, IBA (12):
RAB1B, GABARAP, UBQLN2, IFI47, ATG7, RAB33A, ULK3, ATG4D, BECN2, GABARAPL1, TP53INP1, RAB19

Genes annotated directly: involved in, IBA; IEA (10):
ATG5, ATG101, TP53INP2, UBQLN1, ATG14, ATG2A, RUFY4, PIK3C3, ATG4A, EMC6

Further genes annotated to more specific terms (7):
ARFIP2, ATG9B, RETREG2, RETREG3, STBD1, IRGQ, BNIP3
